Organism: Homo sapiens
Source: Enrichr library Virus-Host PPI P-HIPSTer 2020
Set type: human proteins that interact, or are predicted to interact, with a virus or viral protein
Resource: http://phipster.org/

Genes (16):
FN1, YWHAB, YWHAZ, SUMO2, NPM1, STAT3, ARHGEF4, SRC, YWHAH, GRB2, SFN, YWHAE, YWHAG, YWHAQ, STAT1, BAG3

Gene set: Human rhinovirus B99 2A
